Diamond-Blackfan anemia
Saccharomyces cerevisiae S288C, Alliance of Genome Resources disease annotations

A pure red-cell aplasia that is characterized by anemia (low red blood cell counts) with decreased erythroid progenitors in the bone marrow and has material basis insufficient levels of red blood cells due to bone marrow dysfunction.

Identifier: DOID:1339
Synonyms: Aase syndrome; BDS; Blackfan Diamond disease; Blackfan Diamond syndrome; chronic congenital agenerative anemia; chronic congenital aregenerative anemia
Parent terms: is a pure red-cell aplasia
Child terms with annotated genes: Diamond-Blackfan anemia 7 (2); Diamond-Blackfan anemia 6 (1); Diamond-Blackfan anemia 17 (2); Diamond-Blackfan anemia 8 (2); Diamond-Blackfan anemia 12 (2); Diamond-Blackfan anemia 5 (2); Diamond-Blackfan anemia 9 (2); Diamond-Blackfan anemia 19 (2); Diamond-Blackfan anemia 3 (2); Diamond-Blackfan anemia 10 (2); Diamond-Blackfan anemia 13 (2); Diamond-Blackfan anemia 4 (2); Diamond-Blackfan anemia 20 (2); Diamond-Blackfan anemia 11 (2); Diamond-Blackfan anemia 16 (2); Diamond-Blackfan anemia 15 with mandibulofacial dysostosis (2); Diamond-Blackfan anemia 1 (2); Diamond-Blackfan anemia 18 (2); Diamond-Blackfan anemia 14 with mandibulofacial dysostosis (1)
Evidence codes: IEA electronic annotation; IMP mutant phenotype; ISS sequence or structural similarity

Associated genes (11):
- RPL33A (60S ribosomal protein eL33 RPL33A): implicated, IMP PMID:19713223; IMP PMID:35994100; ISS based on RPL35A (Hsa) PMID:19713223; 1 more
- RPS0B (40S ribosomal protein uS2 RPS0B): implicated via orthology, IEA based on Rpsa (Mmu)
- RPL2B (60S ribosomal protein uL2 RPL2B): implicated, ISS based on RPL8 (Hsa) PMID:34961992
- RPS0A (40S ribosomal protein uS2 RPS0A): implicated via orthology, IEA based on Rpsa (Mmu)
- RPS19B (40S ribosomal protein eS19 RPS19B): implicated via orthology, IEA based on RPS19 (Hsa)
- SYO1 (Syo1p): implicated, ISS based on HEATR3 (Hsa) PMID:35213692 | implicated via orthology, IEA based on HEATR3 (Hsa)
- RPS26B (40S ribosomal protein eS26 RPS26B): implicated via orthology, IEA based on RpS26 (Dme)
- RPS26A (40S ribosomal protein eS26 RPS26A): implicated via orthology, IEA based on RpS26 (Dme)
- RPS19A (40S ribosomal protein eS19 RPS19A): implicated via orthology, IEA based on RPS19 (Hsa)
- RPL2A (60S ribosomal protein uL2 RPL2A): implicated, ISS based on RPL8 (Hsa) PMID:34961992
- RPS20 (40S ribosomal protein uS10 RPS20): implicated, IMP PMID:32790018; ISS based on RPS20 (Hsa) PMID:32790018

Further genes annotated to more specific terms (31):
RPL11A RPL11B RPL15A RPL15B RPL18A RPL18B RPL26A RPL26B RPL27A RPL27B RPL33B RPL35A RPL35B RPL5 RPS10A RPS10B RPS17A RPS17B RPS22A RPS22B RPS24A RPS24B RPS27A RPS27B RPS28A
RPS28B RPS29A RPS29B RPS7A RPS7B TSR2
